microRNA set: PMEL
Species: Homo sapiens
Database: miEAA, miRTarBase mature

microRNAs (1):
hsa-miR-335-5p
